Organism: Homo sapiens
Source: Harmonizome dataset Sanger Dependency Map Cancer Cell Line Proteomics
Set type: cell line
Association: gene-cell line associations by differential expression of genes across cell lines
Measurement: protein expression by mass spectrometry

Higher abundance (100):
ACSL3 ADGB AGR2 AKAP1 ANKRD17 AP1G2 ASB6 BAZ1A CANT1 CDC37L1 CDC42SE1 CDC50A CEACAM5 CERS2 CGN CHAMP1 CHRAC1 CHTOP CLIP2 CTTN DDX5 DPF2 EML4 ENSA EPHB4
FAM177A1 FAR1 FUT8 GATAD2B GMNN GTF2E2 HMG20A HMGB3 HNRNPH2 HSD17B11 ICAM5 INTS3 IRF2BPL KRT5 LCLAT1 LOC105369345 MBD3 MBIP MCL1 MRPL9 MTA2 MTND2P3 MUC4 NDUFA8 NDUFS4
NOP9 NSUN2 NUBPL OAT OCIAD2 PCK2 PDSS2 PEX11B PHF14 POGZ PPFIA1 PRPF3 PRPF4 PTPN13 PTPRU PWWP2A RAB13 RPRD2 RSL24D1 S100A11 S100A13 S100A14 S100A16 SCEL SDC1
SETDB1 SF3B1 SF3B4 SLC25A35 SMARCA4 SMARCA5 SNRPA1 SNRPC SNX27 SPTB STRN3 SYAP1 TARS2 TDRKH TECPR2 TELO2 TIMCC TJP2 TMEM41B TOP1 TSPAN13 U2AF2 VPS72 WDR33 ZNF687

Lower abundance (97):
- NCDN (neurochondrin)
- CMC2 (C-X9-C motif containing 2)
- FAM169A (family with sequence similarity 169 member A)
- PANX1 (pannexin 1)
- MCFD2 (multiple coagulation factor deficiency 2, ER cargo receptor complex subunit)
- ECI2 (enoyl-CoA delta isomerase 2)
- PXMP2 (peroxisomal membrane protein 2)
- NSUN5 (NOP2/Sun RNA methyltransferase 5)
- ASGR2 (asialoglycoprotein receptor 2)
- RAB11FIP5 (RAB11 family interacting protein 5)
- MAPRE3 (microtubule associated protein RP/EB family member 3)
- PIGX (phosphatidylinositol glycan anchor biosynthesis class X)
- HECTD3 (HECT domain E3 ubiquitin protein ligase 3)
- AJUBA (ajuba LIM protein)
- CLN5 (CLN5 lysosomal BMP synthase)
- DNAJC30 (DnaJ heat shock protein family (Hsp40) member C30)
- CUL1 (cullin 1)
- ZNF318 (zinc finger protein 318)
- ARVCF (ARVCF delta catenin family member)
- POLA2 (DNA polymerase alpha 2, accessory subunit)
- ATP6V0D2 (ATPase H+ transporting V0 subunit d2)
- SH3BGRL (SH3 domain binding glutamate rich protein like)
- DOHH (deoxyhypusine hydroxylase)
- AGPAT5 (1-acylglycerol-3-phosphate O-acyltransferase 5)
- NIBAN2 (niban apoptosis regulator 2)
- MYO5A (myosin VA)
- GLMP (glycosylated lysosomal membrane protein)
- ALDH1A2 (aldehyde dehydrogenase 1 family member A2)
- CCDC73 (coiled-coil domain containing 73)
- CCDC175 (coiled-coil domain containing 175)
- MTRF1 (mitochondrial translation release factor 1)
- MIEF1 (mitochondrial elongation factor 1)
- PTPRG (protein tyrosine phosphatase receptor type G)
- RWDD4 (RWD domain containing 4)
- ARL2 (ARF like GTPase 2)
- CRTAP (cartilage associated protein)
- ADAM9 (ADAM metallopeptidase domain 9)
- HIRIP3 (HIRA interacting protein 3)
- ACAT1 (acetyl-CoA acetyltransferase 1)
- TRIM29 (tripartite motif containing 29)
- DOCK7 (dedicator of cytokinesis 7)
- NECAP2 (NECAP endocytosis associated 2)
- CDK6 (cyclin dependent kinase 6)
- C3 (complement C3)
- NRP1 (neuropilin 1)
- AKT2 (AKT serine/threonine kinase 2)
- TBC1D10A (TBC1 domain family member 10A)
- PPM1L (protein phosphatase, Mg2+/Mn2+ dependent 1L)
- FSAF1 (40S small subunit processome assembly factor 1)
- MAP2K2 (mitogen-activated protein kinase kinase 2)
- ACYP1 (acylphosphatase 1)
- RABEPK (Rab9 effector protein with kelch motifs)
- LOC105375484 (uncharacterized LOC105375484)
- PPM1B (protein phosphatase, Mg2+/Mn2+ dependent 1B)
- PAPSS2 (3'-phosphoadenosine 5'-phosphosulfate synthase 2)
- ZBTB42 (zinc finger and BTB domain containing 42)
- PPP1R18 (protein phosphatase 1 regulatory subunit 18)
- LACTB (lactamase beta)
- TXLNG (taxilin gamma)
- UBE4B (ubiquitination factor E4B)
- FGF11 (fibroblast growth factor 11)
- GNG8 (G protein subunit gamma 8)
- SPG7 (SPG7 matrix AAA peptidase subunit, paraplegin)
- SCG3 (secretogranin III)
- C5orf15 (chromosome 5 open reading frame 15)
- NECTIN3 (nectin cell adhesion molecule 3)
- AKAP9 (A-kinase anchoring protein 9)
- COASY (Coenzyme A synthase)
- UBA3 (ubiquitin like modifier activating enzyme 3)
- ANKRD30B (ankyrin repeat domain 30B)
- TTI1 (TELO2 interacting protein 1)
- ARMC6 (armadillo repeat containing 6)
- BTD (biotinidase)
- TMEM9 (transmembrane protein 9)
- SPATA20 (spermatogenesis associated 20)
- ZFTRAF1 (zinc finger TRAF-type and ring finger containing 1)
- USP9X (ubiquitin specific peptidase 9 X-linked)
- VAMP3 (vesicle associated membrane protein 3)
- MAPK14 (mitogen-activated protein kinase 14)
- TRIM2 (tripartite motif containing 2)
- LRRC34 (leucine rich repeat containing 34)
- INPP5D (inositol polyphosphate-5-phosphatase D)
- QSOX1 (quiescin sulfhydryl oxidase 1)
- BPIFB2 (BPI fold containing family B member 2)
- WDR27 (WD repeat domain 27)
- MAP2K1 (mitogen-activated protein kinase kinase 1)
- CASP8AP2 (caspase 8 associated protein 2)
- ERCC6L (ERCC excision repair 6 like DNA helicase)
- RBX1 (ring-box 1)
- WAS (WASP actin nucleation promoting factor)
- PPP1R2 (protein phosphatase 1 regulatory inhibitor subunit 2)
- WWC1 (WW and C2 domain containing 1)
- WASH6P (WASP family homolog 6, pseudogene)
- TBC1D4 (TBC1 domain family member 4)
- GTF2A2 (general transcription factor IIA subunit 2)
- CASK (calcium/calmodulin dependent serine protein kinase)
- E2F4 (E2F transcription factor 4)

Set: NCI-H3122
cell line derived from lung (Catalogue of Somatic Mutations In Cancer)
Link: https://cellmodelpassports.sanger.ac.uk/passports/SIDM00137
